Organism: Homo sapiens
Source: Harmonizome dataset HMDB Metabolites of Enzymes
Set type: metabolite
Association: protein-metabolite associations by manual literature curation
Measurement: association by literature curation

Genes (34):
- APOA1 (apolipoprotein A1)
- APOA4 (apolipoprotein A4)
- APOA5 (apolipoprotein A5)
- APOB (apolipoprotein B)
- APOC3 (apolipoprotein C3)
- APOE (apolipoprotein E)
- CD36 (CD36 molecule (CD36 blood group))
- CEL (carboxyl ester lipase)
- CES1 (carboxylesterase 1)
- CETP (cholesteryl ester transfer protein)
- CPT1A (carnitine palmitoyltransferase 1A)
- CPT1B (carnitine palmitoyltransferase 1B)
- CPT2 (carnitine palmitoyltransferase 2)
- DGAT1 (diacylglycerol O-acyltransferase 1)
- DGAT2 (diacylglycerol O-acyltransferase 2)
- LIPA (lipase A, lysosomal acid type)
- LIPC (lipase C, hepatic type)
- LIPE (lipase E, hormone sensitive type)
- LIPF (lipase F, gastric type)
- LIPG (lipase G, endothelial type)
- LPL (lipoprotein lipase)
- MGLL (monoglyceride lipase)
- MOGAT1 (monoacylglycerol O-acyltransferase 1)
- MOGAT2 (monoacylglycerol O-acyltransferase 2)
- MOGAT3 (monoacylglycerol O-acyltransferase 3)
- MTTP (microsomal triglyceride transfer protein)
- P4HB (prolyl 4-hydroxylase subunit beta)
- PLB1 (phospholipase B1)
- PNLIP (pancreatic lipase)
- PNLIPRP1 (pancreatic lipase related protein 1)
- PNLIPRP2 (pancreatic lipase related protein 2 (gene/pseudogene))
- PNPLA3 (patatin like domain 3, 1-acylglycerol-3-phosphate O-acyltransferase)
- PNPLA4 (patatin like domain 4, phospholipase and triacylglycerol lipase)
- SLC27A1 (solute carrier family 27 member 1)

Gene set: TG(20:3(5Z,8Z,11Z)/22:6(4Z,7Z,10Z,13Z,16Z,19Z)/22:2(13Z,16Z))
Link: http://www.hmdb.ca/metabolites/HMDB51381
